Organism: Mus musculus
Source: miEAA, miRTarBase mature

microRNAs (2):
- mmu-miR-126a-5p
- mmu-miR-337-3p

microRNA set: Sdk1
